Organism: Homo sapiens
Source: Enrichr library PFOCR Pathways 2023
Set type: genes read from a pathway figure of a published paper
Resource: https://pfocr.wikipathways.org/

Genes (10):
APC, AXIN1, CDC42, DAAM1, GSK3B, LRP5, LRP6, NLK, RAC1, RYK

Gene set: PMC5586504 F1
Study: PMC5586504
